Gene set: SAC3
Organism: Saccharomyces cerevisiae
Source: YeastEnrichr library PPI Hubs BioGRID 2018
Set type: interaction partners of the named gene

Genes (83):
ADA2, AKR1, ASF1, ASM4, ATG17, BDF1, BRO1, CAP2, CBC2, CCR4, CDC3, CDC31, CLP1, DAD2, DBP5, DHH1, DYN1, END3, FMP32, GLE1, GLE2, HEK2, HPR1, KAP95, MED7,
MEX67, MLP1, MLP2, MPT5, MTR2, MUM2, NAB2, NIC96, NPL3, NSP1, NUF2, NUP1, NUP100, NUP116, NUP120, NUP133, NUP157, NUP159, NUP170, NUP188, NUP192, NUP49, NUP53, NUP57, NUP60,
NUP82, NUP84, NUP85, POM34, PRK1, PUF3, RPN9, SAC3, SEC13, SEH1, SEM1, SGF11, SHO1, SMY1, SPR3, SRP1, STO1, SUB2, SUS1, TAF5, TAF6, TAF9, THO1, THO2, THP1,
UBP12, UBP15, URN1, VAS1, YHS7, YKE2, YRA1, YSH1
